Organism: Rattus norvegicus
Source: miEAA, miRWalk GO mature

microRNAs (86):
- rno-miR-144-3p
- rno-miR-328a-3p
- rno-miR-18a-5p
- rno-let-7a-5p
- rno-let-7c-5p
- rno-miR-30d-5p
- rno-miR-100-5p
- rno-miR-200c-3p
- rno-miR-128-3p
- rno-let-7b
- rno-miR-30e-5p
- rno-miR-30c-5p
- rno-miR-338-3p
- rno-miR-223-3p
- rno-miR-429
- rno-let-7e-5p
- rno-miR-124-3p
- rno-miR-200a-3p
- rno-miR-322-5p
- rno-miR-199a-5p
- rno-miR-29b-3p
- rno-miR-455-5p
- rno-miR-221-3p
- rno-miR-543-5p
- rno-miR-15b-5p
- rno-let-7d-3p
- rno-miR-30b-5p
- rno-miR-26a-5p
- rno-let-7i
- rno-miR-99b-5p
- rno-miR-27a-3p
- rno-miR-29c-3p
- rno-miR-139-5p
- rno-miR-214-3p
- rno-miR-145-5p
- rno-miR-335
- rno-miR-222-3p
- rno-miR-185-5p
- rno-miR-204-5p
- rno-miR-16-5p
- rno-miR-15a-5p
- rno-miR-29a-3p
- rno-miR-499-5p
- rno-miR-30a-3p
- rno-miR-125a-5p
- rno-miR-212-3p
- rno-miR-138-5p
- rno-let-7d-5p
- rno-miR-34a-5p
- rno-miR-146a-5p
- rno-miR-98-5p
- rno-miR-92a-3p
- rno-miR-21-5p
- rno-let-7b-5p
- rno-miR-23a-3p
- rno-miR-200b-3p
- rno-miR-125a-3p
- rno-miR-208a-3p
- rno-miR-192-5p
- rno-miR-293-5p
- rno-miR-1-3p
- rno-miR-215
- rno-let-7i-5p
- rno-let-7e
- rno-miR-133a-3p
- rno-miR-383-5p
- rno-miR-99a-5p
- rno-miR-23b-3p
- rno-miR-26b-5p
- rno-miR-290
- rno-miR-129-5p
- rno-miR-134-5p
- rno-miR-132-3p
- rno-miR-190a-5p
- rno-miR-382-5p
- rno-miR-30a-5p
- rno-miR-320-3p
- rno-miR-195-5p
- rno-miR-450a-5p
- rno-miR-122-5p
- rno-miR-485-5p
- rno-miR-206-3p
- rno-miR-24-3p
- rno-miR-7a-5p
- rno-miR-494-3p
- rno-miR-451-5p

microRNA set: GO0005737 cytoplasm
